microRNA set: SEC62
Species: Homo sapiens
Database: miEAA, NPInter mature

microRNAs (142):
- hsa-miR-100-3p
- hsa-miR-101-3p
- hsa-miR-105-3p
- hsa-miR-106a-3p
- hsa-miR-106b-3p
- hsa-miR-1208
- hsa-miR-122-3p
- hsa-miR-1238-3p
- hsa-miR-124-3p
- hsa-miR-1245a
- hsa-miR-1246
- hsa-miR-1261
- hsa-miR-1267
- hsa-miR-1283
- hsa-miR-1298-5p
- hsa-miR-130a-3p
- hsa-miR-1321
- hsa-miR-1323
- hsa-miR-135a-5p
- hsa-miR-135b-3p
- hsa-miR-144-3p
- hsa-miR-145-3p
- hsa-miR-146a-3p
- hsa-miR-147a
- hsa-miR-147b-3p
- hsa-miR-149-3p
- hsa-miR-150-3p
- hsa-miR-155-3p
- hsa-miR-15a-3p
- hsa-miR-15b-3p
- hsa-miR-16-1-3p
- hsa-miR-181a-3p
- hsa-miR-181b-5p
- hsa-miR-181c-3p
- hsa-miR-181d-5p
- hsa-miR-186-3p
- hsa-miR-187-3p
- hsa-miR-1910-5p
- hsa-miR-192-3p
- hsa-miR-195-3p
- hsa-miR-199a-3p
- hsa-miR-200b-3p
- hsa-miR-203a-3p
- hsa-miR-208a-3p
- hsa-miR-208b-3p
- hsa-miR-20b-3p
- hsa-miR-2114-3p
- hsa-miR-2117
- hsa-miR-212-5p
- hsa-miR-216a-3p
- hsa-miR-22-3p
- hsa-miR-26b-3p
- hsa-miR-27a-3p
- hsa-miR-27b-3p
- hsa-miR-301a-3p
- hsa-miR-302a-3p
- hsa-miR-302b-3p
- hsa-miR-302c-3p
- hsa-miR-302d-3p
- hsa-miR-302e
- hsa-miR-3065-3p
- hsa-miR-30a-3p
- hsa-miR-30b-3p
- hsa-miR-30c-1-3p
- hsa-miR-30d-3p
- hsa-miR-30e-3p
- hsa-miR-3138
- hsa-miR-3145-3p
- hsa-miR-3150a-3p
- hsa-miR-3157-5p
- hsa-miR-3163
- hsa-miR-3165
- hsa-miR-3167
- hsa-miR-3171
- hsa-miR-32-3p
- hsa-miR-330-3p
- hsa-miR-34a-3p
- hsa-miR-369-3p
- hsa-miR-370-3p
- hsa-miR-372-3p
- hsa-miR-373-3p
- hsa-miR-374c-5p
- hsa-miR-376a-3p
- hsa-miR-376b-3p
- hsa-miR-376c-3p
- hsa-miR-380-3p
- hsa-miR-409-5p
- hsa-miR-421
- hsa-miR-424-3p
- hsa-miR-425-5p
- hsa-miR-4262
- hsa-miR-4264
- hsa-miR-4266
- hsa-miR-4282
- hsa-miR-4295
- hsa-miR-4299
- hsa-miR-4302
- hsa-miR-4303
- hsa-miR-4307
- hsa-miR-4318
- hsa-miR-452-3p
- hsa-miR-454-3p
- hsa-miR-455-3p
- hsa-miR-490-3p
- hsa-miR-493-3p
- hsa-miR-497-3p
- hsa-miR-505-3p
- hsa-miR-518c-3p
- hsa-miR-5195-3p
- hsa-miR-519d-3p
- hsa-miR-520a-3p
- hsa-miR-520b-3p
- hsa-miR-520c-3p
- hsa-miR-520d-3p
- hsa-miR-520e-3p
- hsa-miR-526b-3p
- hsa-miR-548g-3p
- hsa-miR-548o-3p
- hsa-miR-548u
- hsa-miR-574-3p
- hsa-miR-578
- hsa-miR-592
- hsa-miR-595
- hsa-miR-616-3p
- hsa-miR-643
- hsa-miR-644a
- hsa-miR-648
- hsa-miR-655-3p
- hsa-miR-664a-3p
- hsa-miR-670-3p
- hsa-miR-6893-3p
- hsa-miR-7-1-3p
- hsa-miR-7-2-3p
- hsa-miR-765
- hsa-miR-802
- hsa-miR-876-3p
- hsa-miR-877-3p
- hsa-miR-890
- hsa-miR-92b-3p
- hsa-miR-93-3p
- hsa-miR-944
- hsa-miR-96-3p
